Relations of Homo sapiens NPL in curated interaction databases, through Pathway Commons

NPL interacts with APP (BioGRID) [PMID 21832049]; CFAP418 (IntAct) [PMID 36233334]; DCAF15 (BioGRID) [PMID 31452512]; NTAQ1 (IntAct/BioGRID) [PMID 25416956]; ODR4 (BioGRID) [PMID 33961781]; PEG10 (BioGRID) [PMID 26186194, 33961781]; QPRT (IntAct/BioGRID) [PMID 28514442]; UFSP2 (BioGRID) [PMID 33961781].